# Ubiquitin E1 Inhibitor (PYR-41)

Organism: Homo sapiens
Source: DSigDB
Evidence: kinase inhibitor profiling, MRC panel

Targets (1):
- MAP2K2 (mitogen-activated protein kinase kinase 2): 9.0% of control activity at 10.00uM
